Set: PRKCZ
Species: Homo sapiens
Database: Harmonizome dataset PhosphoSitePlus Substrates of Kinases
Description: protein kinase C, zeta. Protein kinase C (PKC) zeta is a member of the PKC family of serine/threonine kinases which are involved in a variety of cellular processes such as proliferation, differentiation and secretion. Unlike the classical PKC isoenzymes which are calcium-dependent, PKC zeta exhibits a kinase activity which is independent of calcium and diacylglycerol but not of phosphatidylserine. Furthermore, it is insensitive to typical PKC inhibitors and cannot be activated by phorbol ester. Unlike the classical PKC isoenzymes, it has only a single zinc finger module. These structural and biochemical properties indicate that the zeta subspecies is related to, but distinct from other isoenzymes of PKC. Alternative splicing results in multiple transcript variants encoding different isoforms. [provided by RefSeq, Jul 2008] (NCBI Entrez Gene Database, 5590)
Link: http://www.ncbi.nlm.nih.gov/gene/5590
Set type: kinase
Association: substrate-kinase associations from low-throughput or high-throughput phosphoproteomics data
Measurement: association by data aggregation

Genes (45):
PIN1 RPS6KB2 CHAT NR1H4 CDK5R1 F11R PHGDH STK11 IRS1 TBC1D4 NUMB ADD2 CREBBP IKBKB MARK3 MAPK7 MARK2 ADD1 HABP4 PRKCZ SP1 PPP1R14A NR0B2 AQP9 NOTCH1
CASP9 CTNNB1 BAX NCF1 PTEN NCOA3 CABP4 YAP1 TRAF2 NREP PRKD1 OCLN AICDA MYH10 SMARCD3 WWC1 RELA GEM RND3 MAPT
